Gene set: demethylase activity
Species: Homo sapiens
Database: Harmonizome dataset GO Molecular Function Annotations 2015
Description: Catalysis of the removal of a methyl group from a substrate. (Gene Ontology, GO_0032451)
Link: http://amigo.geneontology.org/amigo/term/GO:0032451
Set type: molecular function

Genes (28):
- KDM8 (lysine demethylase 8 (putative))
- KDM5D (lysine demethylase 5D)
- ALKBH2 (alkB homolog 2, alpha-ketoglutarate dependent dioxygenase)
- KDM2B (lysine demethylase 2B)
- KDM4D (lysine demethylase 4D)
- JMJD6 (jumonji domain containing 6, arginine demethylase and lysine hydroxylase)
- KDM6B (lysine demethylase 6B)
- KDM7A (lysine demethylase 7A)
- CYP51A1 (cytochrome P450 family 51 subfamily A member 1)
- UTY (ubiquitously transcribed tetratricopeptide repeat containing, Y-linked)
- JARID2 (jumonji and AT-rich interaction domain containing 2)
- FTO (FTO alpha-ketoglutarate dependent dioxygenase)
- KDM1B (lysine demethylase 1B)
- ALKBH3 (alkB homolog 3, alpha-ketoglutarate dependent dioxygenase)
- PHF8 (PHD finger protein 8)
- PHF2 (PHD finger protein 2)
- CYP1A1 (cytochrome P450 family 1 subfamily A member 1)
- ALKBH4 (alkB homolog 4, lysine demethylase)
- KDM6A (lysine demethylase 6A)
- KDM5C (lysine demethylase 5C)
- KDM5B (lysine demethylase 5B)
- KDM4C (lysine demethylase 4C)
- KDM4A (lysine demethylase 4A)
- CYP1A2 (cytochrome P450 family 1 subfamily A member 2)
- KDM1A (lysine demethylase 1A)
- KDM2A (lysine demethylase 2A)
- ALKBH5 (alkB homolog 5, RNA demethylase)
- RIOX1 (ribosomal oxygenase 1)
